Organism: Danio rerio
Source: Gene Ontology annotations
Aspect: biological process
Evidence codes: IBA biological aspect of ancestor; IDA direct assay; IEA electronic annotation; ISS sequence or structural similarity

Genes annotated directly (5):
- elovl1b (ELOVL fatty acid elongase 1b): involved in, IEA; IBA
- elovl2 (ELOVL fatty acid elongase 2): acts upstream of or within, IDA PMID:19615462 | involved in, IEA
- elovl6 (ELOVL fatty acid elongase 6): involved in, IEA; IBA
- elovl7a (ELOVL fatty acid elongase 7a): involved in, IEA
- hacd3 (3-hydroxyacyl-CoA dehydratase 3): involved in, ISS; IBA

Genes annotated directly: involved in, IBA (5):
elovl8b hacd1 hacd4 tecrb tecrl2a

GO term: very long-chain fatty acid biosynthetic process
The chemical reactions and pathways resulting in the formation of a very long-chain fatty acid. A very long-chain fatty acid has an aliphatic tail containing more than 22 carbons.
Identifier: GO:0042761
Synonyms: very-long-chain fatty acid anabolism; very-long-chain fatty acid biosynthesis; very-long-chain fatty acid biosynthetic process; very-long-chain fatty acid formation; very-long-chain fatty acid synthesis
Parent terms: is a very long-chain fatty acid metabolic process; is a fatty acid biosynthetic process
